Organism: Escherichia coli K-12
Source: Gene Ontology annotations
Aspect: biological process
Evidence codes: EXP inferred from experiment; IDA direct assay

Genes annotated directly (2):
- recG (ATP-dependent DNA helicase RecG): involved in, IDA PMID:10778854
- ruvC (crossover junction endodeoxyribonuclease RuvC): acts upstream of or within, EXP PMID:9814711

GO term: replication fork reversal
Replication fork processing that involves the unwinding of blocked forks to form four-stranded structures resembling Holliday junctions, which are subsequently resolved.
Identifier: GO:0071932
Parent terms: is a replication fork processing
